Organism: Homo sapiens
Source: CellMarker 2.0
Tissue: Thymus
Condition: normal

Marker genes (11):
- LTB (lymphotoxin beta): experiment (PMID 32304633)
- HOXA10 (homeobox A10): experiment (PMID 32304633)
- HOXA9 (homeobox A9): experiment (PMID 32304633)
- FAM30A (family with sequence similarity 30 member A): reported as KIAA0125; experiment (PMID 32304633)
- CD53 (CD53 molecule): experiment (PMID 32304633)
- CCR7 (C-C motif chemokine receptor 7): experiment (PMID 32304633)
- HOPX (HOP homeobox): experiment (PMID 32304633)
- KIAA0087 (KIAA0087 lncRNA): experiment (PMID 32304633)
- ARL6IP5 (ARF like GTPase 6 interacting protein 5): experiment (PMID 32304633)
- EVL (Enah/Vasp-like): experiment (PMID 32304633)
- CD164 (CD164 molecule): experiment (PMID 32304633)

Cell type: Thymus seeding progenitor (TSP), Thymus
Papers: Integrated scRNA-Seq Identifies Human Postnatal Thymus Seeding Progenitors and Regulatory Dynamics of Differentiating Immature Thymocytes. Immunity 2020 (PMID 32304633)
